Cell type: CD4 T cells, Kidney
Species: Homo sapiens
Database: singleCellBase
Subtypes: T regulatory (Treg) cells; TFH cells; Effector memory CD4+ T cells; CD4 T cell
Papers: The immune cell landscape in kidneys of patients with lupus nephritis | Spatiotemporal immune zonation of the Human kidney
Tissue: Kidney

Markers, PMID 31209404 (3):
- GZMK (granzyme K)
- IKZF2 (IKAROS family zinc finger 2)
- FOXP3 (forkhead box P3)

Markers, PMID 31209404 (6):
- CD200 (CD200 molecule)
- CXCL13 (C-X-C motif chemokine ligand 13)
- CXCR5 (C-X-C motif chemokine receptor 5)
- GZMK (granzyme K)
- MAF (MAF bZIP transcription factor)
- PDCD1 (programmed cell death 1)

Markers, PMID 31209404 (4):
PRDM1 CXCR6 GZMK CCL5

Markers, PMID 31604275 (1):
- CD4 (CD4 molecule)
